# deacetylase activity

Organism: Drosophila melanogaster
Source: Gene Ontology annotations
Aspect: molecular function
Evidence codes: IBA biological aspect of ancestor; IDA direct assay; IEA electronic annotation; IMP mutant phenotype

Catalysis of the hydrolysis of an acetyl group from a substrate molecule.

Genes annotated directly (3):
- HDAC11 (Histone deacetylase 11): enables, IEA
- HDAC6 (Histone deacetylase 6): enables, IMP PMID:24981865; IBA
- sfl (sulfateless): enables, IBA

Shown not to apply (1):
- Notum (notum): enables, IDA PMID:15469839

Further genes annotated to more specific terms (17):
- Cda5 (Chitin deacetylase-like 5)
- Cda9 (Chitin deacetylase-like 9)
- CG17065 (uncharacterized protein)
- ChLD3 (Chitin and LDLR binding deacetylase 3)
- HDAC1 (Histone deacetylase 1)
- HDAC3 (Histone deacetylase 3)
- HDAC4 (Histone deacetylase 4)
- PIG-L (Phosphatidylinositol glycan anchor biosynthesis class L)
- serp (serpentine)
- Sirt1 (Sirtuin 1)
- Sirt2 (Sirtuin 2)
- Sirt4 (Sirtuin 4)
- Sirt6 (Sirtuin 6)
- Sirt7 (Sirtuin 7)
- Targ1 (Terminal ADP-ribose protein glycohydrolase 1)
- Targ2 (Terminal ADP-ribose protein glycohydrolase 2)
- Targ3 (Terminal ADP-ribose protein glycohydrolase 3)

Identifier: GO:0019213
Parent terms: is a deacylase activity
Child terms with annotated genes: N-acetylglucosaminylphosphatidylinositol deacetylase activity (1); chitin deacetylase activity (4); N-acetylglucosamine-6-phosphate deacetylase activity (1); protein lysine deacetylase activity (10); O-acetyl-ADP-ribose deacetylase activity (3); heparan sulfate N-deacetylase activity (1)
